EPHA7 (Homo sapiens): relations recorded in MSigDB transcription factor motif sets

EPHA7 has its expression controlled by ALX1; AR; CDX2; CEBPB; DBP; ESR1; ESRRA; FOXA1; FOXO4; HNF1A; IRF7; LEF1; MAZ; MEF2A; MSX1; NF1; NR3C1; PGR; POU1F1; POU3F1; POU3F2; RORA; SP1; SRY; STAT3.
EPHA7 has its expression controlled by STAT6; TBP; TRAF4; ZBTB18; ZEB1; ZHX2.